Organism: Caenorhabditis elegans
Source: Alliance of Genome Resources curated wild-type expression (part 1 of 2)
Further genes annotated only to more specific terms: 1388

Genes expressed here (531):
- ins-33: (Nematoda Life Stage, in situ reporter) PMID:25128585
- mig-5 (Segment polarity protein dishevelled homolog mig-5): (Nematoda Life Stage, expression assay) PMID:29348144
- rab-1: (Nematoda Life Stage, in situ reporter) PMID:15338614
- crh-2: (Nematoda Life Stage, in situ reporter) PMID:15338614
- ZC373.5: (Nematoda Life Stage, in situ reporter) PMID:15338614
- mir-124: (Nematoda Life Stage, in situ reporter) PMID:29481550
- ins-6: (Nematoda Life Stage, in situ reporter) PMID:25128585
- tat-3: (adult Ce, in situ reporter) PMID:18831765
- magu-3: (Nematoda Life Stage, in situ reporter) PMID:15338614
- mthf-1: (Nematoda Life Stage, in situ reporter) PMID:15338614; (Nematoda Life Stage, in situ reporter) PMID:29858166
- itsn-1: (Nematoda Life Stage, in situ reporter) PMID:18298590
- tkr-3 (G-protein coupled receptors family 1 profile domain-containing protein): (Nematoda Life Stage, in situ reporter) PMID:15338614
- F48G7.10: (Nematoda Life Stage, in situ reporter) PMID:15338614
- flp-6: (Nematoda Life Stage, in situ reporter) PMID:33378642
- ssb-1: (Nematoda Life Stage, in situ reporter) PMID:15338614
- hpo-27: (Nematoda Life Stage, in situ reporter) PMID:15338614
- B0511.6: (Nematoda Life Stage, in situ reporter) PMID:15338614
- kin-19: (Nematoda Life Stage, in situ reporter) PMID:15338614
- mcm-7: (Nematoda Life Stage, in situ reporter) PMID:15338614
- C33A11.2: (Nematoda Life Stage, in situ reporter) PMID:24098140
- gap-2: (Nematoda Life Stage, in situ reporter) PMID:9619631
- srb-16: (Nematoda Life Stage, in situ reporter) PMID:28662030
- his-64: (Nematoda Life Stage, in situ reporter) PMID:15338614
- Y102A11A.2: (Nematoda Life Stage, in situ reporter) PMID:15338614
- ech-1.2: (Nematoda Life Stage, in situ reporter) PMID:15338614
- ets-4: (Nematoda Life Stage, in situ reporter) PMID:15338614
- atp-2: (Nematoda Life Stage, in situ reporter) PMID:15338614
- dnj-28: (Nematoda Life Stage, in situ reporter) PMID:15338614
- T22C1.6: (Nematoda Life Stage, in situ reporter) PMID:15338614
- larp-1: (Nematoda Life Stage, in situ reporter) PMID:15338614
- dhc-1: (Nematoda Life Stage, in situ reporter) PMID:15338614
- epg-5: (larva Ce, in situ reporter) PMID:31204564; (adult Ce, in situ reporter) PMID:31204564
- F52D10.2: (Nematoda Life Stage, in situ reporter) PMID:15338614
- nlp-23: (Nematoda Life Stage, in situ reporter) PMID:11717458
- kqt-2: (Nematoda Life Stage, in situ reporter) PMID:30775442
- copb-1: (Nematoda Life Stage, in situ reporter) PMID:15338614
- oatr-1: (Nematoda Life Stage, in situ reporter) PMID:15338614
- utx-1: (Nematoda Life Stage, in situ reporter) PMID:21803287
- xbx-6 (Protein lifeguard 1-like): (Nematoda Life Stage, in situ reporter) PMID:15338614
- aat-1 (Large neutral amino acids transporter small subunit 1): (Nematoda Life Stage, in situ reporter) PMID:15338614
- rgs-1: (Nematoda Life Stage, in situ reporter) PMID:15338614
- H27A22.1: (Nematoda Life Stage, in situ reporter) PMID:15338614
- F09G2.2: (Nematoda Life Stage, in situ reporter) PMID:24098140
- mecr-1: (Nematoda Life Stage, in situ reporter) PMID:15338614
- Y69A2AR.18 (F-ATPase gamma subunit): (Nematoda Life Stage, in situ reporter) PMID:15338614
- dlc-1: (Nematoda Life Stage, in situ reporter) PMID:15338614
- pbrm-1: (Nematoda Life Stage, in situ reporter) PMID:15338614
- dnj-11: (Nematoda Life Stage, in situ reporter) PMID:15338614
- oig-2: (Nematoda Life Stage, in situ reporter) PMID:16458514
- Y32H12A.8: (Nematoda Life Stage, in situ reporter) PMID:15338614
- hosl-1: (Nematoda Life Stage, in situ reporter) PMID:15338614
- lrp-2: (Nematoda Life Stage, in situ reporter) PMID:15338614
- shl-1: (Nematoda Life Stage, in situ reporter) PMID:15338614
- egl-13: (Nematoda Life Stage, in situ reporter) PMID:23671427; (Nematoda Life Stage, in situ reporter) PMID:23586691
- ced-12: (Nematoda Life Stage, in situ reporter) PMID:15338614
- csk-1: (Nematoda Life Stage, in situ reporter) PMID:19210548
- B0034.1: (Nematoda Life Stage, in situ reporter) PMID:11997343
- T10F2.2: (Nematoda Life Stage, in situ reporter) PMID:15338614
- pax-3: (Nematoda Life Stage, in situ reporter) PMID:26953187
- spt-5: (Nematoda Life Stage, in situ reporter) PMID:15338614
- lsy-2: (larva Ce, in situ reporter) PMID:22901814
- yop-1: (Nematoda Life Stage, in situ reporter) PMID:15338614
- ogdh-1: (Nematoda Life Stage, in situ reporter) PMID:15338614
- calu-1: (Nematoda Life Stage, in situ reporter) PMID:15338614
- emb-5: (Nematoda Life Stage, in situ reporter) PMID:15338614
- lin-29 (C2H2-type domain-containing protein;Zinc finger transcription factor lin-29): (Nematoda Life Stage, in situ reporter) PMID:32223899
- gst-30: (Nematoda Life Stage, in situ reporter) PMID:17989133
- lin-12: (Nematoda Life Stage, in situ reporter) PMID:23305862
- shc-1: (Nematoda Life Stage, in situ reporter) PMID:15338614
- tag-196: (Nematoda Life Stage, in situ reporter) PMID:15338614
- nhr-50: (Nematoda Life Stage, in situ reporter) PMID:15338614
- pes-7: (Nematoda Life Stage, in situ reporter) PMID:15338614
- ceh-14: (Nematoda Life Stage, in situ reporter) PMID:23608457
- tpa-1: (Nematoda Life Stage, in situ reporter) PMID:15338614
- cbp-1: (Nematoda Life Stage, in situ reporter) PMID:15338614
- cyk-4: (Nematoda Life Stage, in situ reporter) PMID:15338614
- Y41D4A.4 (Transmembrane 9 superfamily member): (Nematoda Life Stage, in situ reporter) PMID:15338614
- cwn-1: (Nematoda Life Stage, in situ reporter) PMID:20711352
- hda-1: (Nematoda Life Stage, in situ reporter) PMID:15338614
- dog-1: (Nematoda Life Stage, in situ reporter) PMID:15338614
- rbm-39: (Nematoda Life Stage, in situ reporter) PMID:15338614
- F09G2.8: (Nematoda Life Stage, in situ reporter) PMID:15338614
- ift-20: (Nematoda Life Stage, in situ reporter) PMID:15338614
- ugt-29: (Nematoda Life Stage, in situ reporter) PMID:27273550
- mep-1: (Nematoda Life Stage, in situ reporter) PMID:12088146
- vps-2: (Nematoda Life Stage, in situ reporter) PMID:15338614
- plrg-1 (Pleiotropic regulator 1): (Nematoda Life Stage, in situ reporter) PMID:15338614
- lips-6: (Nematoda Life Stage, in situ reporter) PMID:30953965
- srx-47: (Nematoda Life Stage, in situ reporter) PMID:15338614
- sma-3: (Nematoda Life Stage, in situ reporter) PMID:21408209
- eif-1: (Nematoda Life Stage, in situ reporter) PMID:15338614
- F13B12.1: (Nematoda Life Stage, in situ reporter) PMID:21611156; (Nematoda Life Stage, in situ reporter) PMID:15338614
- lbp-5: (Nematoda Life Stage, in situ reporter) PMID:15338614
- flp-18: (Nematoda Life Stage, in situ reporter) PMID:33378642; (Nematoda Life Stage, in situ reporter) PMID:28677525
- arr-1: (Nematoda Life Stage, in situ reporter) PMID:15338614
- hip-1: (Nematoda Life Stage, in situ reporter) PMID:15338614
- T03F6.3: (Nematoda Life Stage, in situ reporter) PMID:15338614
- unc-37: (Nematoda Life Stage, in situ reporter) PMID:15338614
- mig-38: (Nematoda Life Stage, in situ reporter) PMID:15338614
- ddr-2: (Nematoda Life Stage, in situ reporter) PMID:23147028
- sir-2.1 (NAD-dependent protein deacetylase sir-2.1): (Nematoda Life Stage, in situ reporter) PMID:19896965
- gfat-1: (Nematoda Life Stage, in situ reporter) PMID:15338614
- plag-15: (all stages Ce, in situ reporter) PMID:34130592
- cel-1: (Nematoda Life Stage, in situ reporter) PMID:15338614
- cap-2: (Nematoda Life Stage, in situ reporter) PMID:15338614
- sod-3: (1-day post-L4 adult hermaphrodite Ce, in situ reporter) PMID:27053445; (Nematoda Life Stage, in situ reporter) PMID:18406553
- uig-1: (Nematoda Life Stage, in situ reporter) PMID:15338614
- ptb-1: (Nematoda Life Stage, in situ reporter) PMID:15338614
- Y66D12A.7: (Nematoda Life Stage, in situ reporter) PMID:15338614
- exc-7: (L1 larva Ce, expression assay) PMID:32550450
- klp-7: (Nematoda Life Stage, expression assay) PMID:29348144
- lin-48: (Nematoda Life Stage, in situ reporter) PMID:11532910
- grd-12: (Nematoda Life Stage, in situ reporter) PMID:15338614
- pinn-4: (Nematoda Life Stage, in situ reporter) PMID:21611156
- tpra-1: (Nematoda Life Stage, in situ reporter) PMID:16480708
- cav-1: (larva Ce, in situ reporter) PMID:29945933
- mdl-1: (L1 larva Ce, in situ reporter) PMID:22901814
- alr-1: (L3 larva Ce, in situ reporter) PMID:22901814
- dmd-9: (L4 larva Ce, expression assay) PMID:36454093
- sti-1: (Nematoda Life Stage, in situ reporter) PMID:15338614
- gas-1: (Nematoda Life Stage, in situ reporter) PMID:11278828
- tli-1: (Nematoda Life Stage, in situ reporter) PMID:15338614
- epc-1 (Enhancer of polycomb-like protein): (Nematoda Life Stage, in situ reporter) PMID:15338614
- peb-1: (Nematoda Life Stage, in situ reporter) PMID:15987632
- gst-33 (glutathione transferase): (Nematoda Life Stage, in situ reporter) PMID:15338614
- snr-1: (Nematoda Life Stage, in situ reporter) PMID:15338614
- unc-116: (Nematoda Life Stage, in situ reporter) PMID:15338614
- tiar-1: (Nematoda Life Stage, in situ reporter) PMID:15338614
- aha-1: (L4 larva Ce, in situ reporter) PMID:22901814
- chpf-1: (Nematoda Life Stage, in situ reporter) PMID:15338614
- C23H4.6 (AAA_23 domain-containing protein;RecF/RecN/SMC N-terminal domain-containing protein): (Nematoda Life Stage, in situ reporter) PMID:15338614
- nstp-4 (UDP-N-acetylglucosamine/UDP-N-acetylgalactosaminetransporter nstp-4): (Nematoda Life Stage, in situ reporter) PMID:15338614
- emb-9: (Nematoda Life Stage, in situ reporter) PMID:15338614
- F26H9.5 (putative phosphoserine aminotransferase): (Nematoda Life Stage, in situ reporter) PMID:15338614
- dmd-6: (Nematoda Life Stage, in situ reporter) PMID:23586691
- folt-1: (Nematoda Life Stage, in situ reporter) PMID:15338614
- gdh-1: (Nematoda Life Stage, in situ reporter) PMID:15338614
- mbf-1: (Nematoda Life Stage, in situ reporter) PMID:15338614
- him-17: (Nematoda Life Stage, in situ reporter) PMID:15338614
- azyx-1: (adult Ce, in situ reporter) PMID:37713439; (L4 larva Ce, in situ reporter) PMID:37713439
- nlg-1: (Nematoda Life Stage, in situ reporter) PMID:15338614
- elo-2: (Nematoda Life Stage, in situ reporter) PMID:12586704
- col-89: (Nematoda Life Stage, in situ reporter) PMID:15338614
- nmy-2: (Nematoda Life Stage, in situ reporter) PMID:21408209
- cls-1: (Nematoda Life Stage, in situ reporter) PMID:15338614
- haf-7: (Nematoda Life Stage, in situ reporter) PMID:15338614
- tbb-2: (Nematoda Life Stage, in situ reporter) PMID:15338614
- daf-19: (Nematoda Life Stage, in situ reporter) PMID:23586691
- clp-2: (all stages Ce, in situ reporter) PMID:31204564
- cct-2: (Nematoda Life Stage, in situ reporter) PMID:15338614
- F08B12.4: (larva Ce, in situ reporter) PMID:20226563; (adult Ce, in situ reporter) PMID:20226563
- rnst-2: (Nematoda Life Stage, in situ reporter) PMID:30102152
- tomm-70: (Nematoda Life Stage, in situ reporter) PMID:23727266
- gck-4: (Nematoda Life Stage, in situ reporter) PMID:15338614
- amt-3: (Nematoda Life Stage, in situ reporter) PMID:15338614
- apm-1: (Nematoda Life Stage, in situ reporter) PMID:15338614
- chup-1 (Cholesterol uptake protein 1): (Nematoda Life Stage, in situ reporter) PMID:15338614
- lin-44 (Abnormal cell lineage protein 44): (Nematoda Life Stage, in situ reporter) PMID:20711352; (Nematoda Life Stage, in situ reporter) PMID:15369677
- ins-26: (Nematoda Life Stage, in situ reporter) PMID:25128585
- dnc-2: (Nematoda Life Stage, in situ reporter) PMID:15338614
- ddo-3: (L4 larva Ce, in situ reporter) PMID:30387556; (adult Ce, in situ reporter) PMID:30387556; 2 more
- kin-9: (Nematoda Life Stage, in situ reporter) PMID:35821842
- rpn-3 (26S proteasome non-ATPase regulatory subunit 3): (Nematoda Life Stage, in situ reporter) PMID:15338614
- ccdc-47: (Nematoda Life Stage, in situ reporter) PMID:15338614
- fat-5: (Nematoda Life Stage, in situ reporter) PMID:16839188
- obr-4: (Nematoda Life Stage, in situ reporter) PMID:15338614
- sdhb-1: (Nematoda Life Stage, in situ reporter) PMID:15338614
- sna-3: (Nematoda Life Stage, in situ reporter) PMID:15338614
- T22D1.3: (Nematoda Life Stage, in situ reporter) PMID:15338614
- C09E9.1: (Nematoda Life Stage, in situ reporter) PMID:15338614
- fust-1: (all stages Ce, in situ reporter) PMID:27117089; (Nematoda Life Stage, in situ reporter) PMID:15338614
- spin-1: (Nematoda Life Stage, in situ reporter) PMID:15338614
- stdh-1: (Nematoda Life Stage, in situ reporter) PMID:15338614
- rnr-1: (Nematoda Life Stage, in situ reporter) PMID:15338614
- rpb-2: (Nematoda Life Stage, in situ reporter) PMID:15338614
- frm-4: (Nematoda Life Stage, in situ reporter) PMID:15338614
- F53E4.1: (Nematoda Life Stage, in situ reporter) PMID:15338614
- insc-1: (larva Ce, in situ reporter) PMID:20226563; (adult Ce, in situ reporter) PMID:20226563
- ceh-5 (Homeobox protein ceh-5): (Nematoda Life Stage, in situ reporter) PMID:32601060
- swsn-4: (Nematoda Life Stage, in situ reporter) PMID:15338614
- chd-3: (Nematoda Life Stage, in situ reporter) PMID:21060680; (Nematoda Life Stage, in situ reporter) PMID:11076750
- wdr-48: (Nematoda Life Stage, in situ reporter) PMID:24356955
- srg-14: (Nematoda Life Stage, in situ reporter) PMID:29293491
- hyl-2: (Nematoda Life Stage, in situ reporter) PMID:19372430
- F26A1.8: (Nematoda Life Stage, in situ reporter) PMID:15338614
- mom-2: (Nematoda Life Stage, in situ reporter) PMID:20711352; (Nematoda Life Stage, RNA in situ) PMID:21653614
- hic-1: (Nematoda Life Stage, in situ reporter) PMID:30428353
- myrf-1: (Nematoda Life Stage, in situ reporter) PMID:21989027
- mab-3: (Nematoda Life Stage, in situ reporter) PMID:11003845
- pgp-12: (Nematoda Life Stage, in situ reporter) PMID:15338614
- apr-1: (Nematoda Life Stage, expression assay) PMID:29348144
- F20D6.11: (Nematoda Life Stage, in situ reporter) PMID:15338614
- ceh-82: (L1 larva Ce, in situ reporter) PMID:22901814
- nrfl-1 (Na(+)/H(+) exchange regulatory cofactor-like protein nrfl-1): (Nematoda Life Stage, in situ reporter) PMID:15338614
- mtm-6: (Nematoda Life Stage, in situ reporter) PMID:25479419
- gsr-1: (Nematoda Life Stage, in situ reporter) PMID:15338614; (Nematoda Life Stage, in situ reporter) PMID:23593298
- ldp-1: (Nematoda Life Stage, in situ reporter) PMID:15338614
- amph-1: (Nematoda Life Stage, in situ reporter) PMID:15338614
- cul-3: (Nematoda Life Stage, in situ reporter) PMID:15338614
- clh-6: (Nematoda Life Stage, in situ reporter) PMID:15338614
- sea-2: (L2 larva Ce, in situ reporter) PMID:22901814
- zipt-16: (Nematoda Life Stage, in situ reporter) PMID:15338614
- cdo-1 (Cysteine dioxygenase 1): (Nematoda Life Stage, in situ reporter) PMID:15338614
- eif-3.E: (Nematoda Life Stage, in situ reporter) PMID:15338614
- sft-4: (Nematoda Life Stage, in situ reporter) PMID:15338614
- ZC506.1: (Nematoda Life Stage, in situ reporter) PMID:15338614; (Nematoda Life Stage, in situ reporter) PMID:35192599
- ags-3 (Activator of G protein signaling;TPR_REGION domain-containing protein;Tetratricopeptide repeat protein 28): (Nematoda Life Stage, in situ reporter) PMID:15338614
- zmp-2: (Nematoda Life Stage, in situ reporter) PMID:30686527
- sur-7: (Nematoda Life Stage, in situ reporter) PMID:14685271
- tax-6: (Nematoda Life Stage, in situ reporter) PMID:15338614
- acl-14 (Phospholipid/glycerol acyltransferase domain-containing protein): (Nematoda Life Stage, in situ reporter) PMID:15338614
- let-418: (Nematoda Life Stage, in situ reporter) PMID:21060680; (Nematoda Life Stage, in situ reporter) PMID:11076750
- bpnt-1: (Nematoda Life Stage, in situ reporter) PMID:15338614
- rbm-28: (Nematoda Life Stage, in situ reporter) PMID:15338614
- pad-1: (Nematoda Life Stage, in situ reporter) PMID:15338614
- pah-1: (Nematoda Life Stage, in situ reporter) PMID:10928216
- ida-1: (Nematoda Life Stage, immunohistochemistry) PMID:15180830
- nft-1: (Nematoda Life Stage, in situ reporter) PMID:15338614
- dat-1: (Nematoda Life Stage, in situ reporter) PMID:33378642
- dnj-10: (Nematoda Life Stage, in situ reporter) PMID:15338614
- cct-7: (Nematoda Life Stage, in situ reporter) PMID:15338614
- snx-1: (Nematoda Life Stage, in situ reporter) PMID:15338614
- lir-1: (Nematoda Life Stage, RNA in situ) PMID:10224256
- alh-6: (Nematoda Life Stage, in situ reporter) PMID:15338614
- asna-1: (Nematoda Life Stage, in situ reporter) PMID:15338614
- znf-207: (Nematoda Life Stage, in situ reporter) PMID:15338614
- kars-1: (Nematoda Life Stage, in situ reporter) PMID:15338614
- nkat-3 (Aminotransferase class I/classII large domain-containing protein): (Nematoda Life Stage, in situ reporter) PMID:25594177
- pptr-1: (Nematoda Life Stage, in situ reporter) PMID:15338614
- pnk-4: (Nematoda Life Stage, in situ reporter) PMID:15338614
- lin-3: (Nematoda Life Stage, RNA in situ) PMID:22242000
- alg-1: (Nematoda Life Stage, in situ reporter) PMID:15338614
- fzo-1: (Nematoda Life Stage, in situ reporter) PMID:15338614
- egl-18: (Nematoda Life Stage, immunohistochemistry) PMID:11532911
- sra-25: (Nematoda Life Stage, in situ reporter) PMID:15338614
- sra-6: (Nematoda Life Stage, in situ reporter) PMID:15338614
- rcan-1: (Nematoda Life Stage, in situ reporter) PMID:27871170
- rbm-26 (C3H1-type domain-containing protein;RRM domain-containing protein): (Nematoda Life Stage, in situ reporter) PMID:15338614
- nsy-1: (Nematoda Life Stage, in situ reporter) PMID:15338614
- F16B12.6: (L1 larva Ce, in situ reporter) PMID:22901814; (L2 larva Ce, in situ reporter) PMID:22901814; 1 more
- rpl-11.2: (Nematoda Life Stage, in situ reporter) PMID:15338614
- sma-6: (Nematoda Life Stage, in situ reporter) PMID:9847239
- siah-1: (Nematoda Life Stage, in situ reporter) PMID:15338614
- gpa-18: (Nematoda Life Stage, in situ reporter) PMID:33378642
- atp-1: (Nematoda Life Stage, in situ reporter) PMID:15338614
- dac-1: (Nematoda Life Stage, in situ reporter) PMID:15620651
- lin-35: (Nematoda Life Stage, immunohistochemistry) PMID:9875852
- epg-7: (Nematoda Life Stage, in situ reporter) PMID:23530068
- mom-5: (Nematoda Life Stage, in situ reporter) PMID:15620652
- dgk-4: (Nematoda Life Stage, in situ reporter) PMID:15338614
- nhr-4: (Nematoda Life Stage, in situ reporter) PMID:16458514
- viln-1: (Nematoda Life Stage, in situ reporter) PMID:15338614
- plr-1: (Nematoda Life Stage, in situ reporter) PMID:25448694
- srb-6: (Nematoda Life Stage, in situ reporter) PMID:15338614
- let-754: (Nematoda Life Stage, in situ reporter) PMID:15338614
- rhgf-2: (Nematoda Life Stage, in situ reporter) PMID:15338614
- lin-11: (embryo Ce, in situ reporter) PMID:28215941
- kin-18: (Nematoda Life Stage, in situ reporter) PMID:15338614
- usp-39: (Nematoda Life Stage, in situ reporter) PMID:15338614
- let-19: (Nematoda Life Stage, in situ reporter) PMID:15338614
- odd-2: (postembryonic Ce, in situ reporter) PMID:22901814
- nhr-20: (Nematoda Life Stage, in situ reporter) PMID:15338614
- unc-101: (Nematoda Life Stage, in situ reporter) PMID:15338614
- prel-1: (Nematoda Life Stage, in situ reporter) PMID:15338614
- prdx-2: (Nematoda Life Stage, in situ reporter) PMID:15338614
- sacm-1L: (Nematoda Life Stage, in situ reporter) PMID:24058822
- cdd-1: (Nematoda Life Stage, in situ reporter) PMID:12071843
- mfb-1: (Nematoda Life Stage, in situ reporter) PMID:15338614

Structure: tail
posterior region, from rectum to the end
Identifier: WBbt:0005741
Parent terms: is a body region
Child terms with annotated genes: tail ganglion (1531); tail hypodermis (114); tail spike (9)
